Organism: Homo sapiens
Source: ChEA3, GTEx co-expression library
Content: the 300 genes whose expression follows the factor's most closely across GTEx samples

Co-expressed genes (300):
PPP1R13L TRIM29 JUP IRF6 NECTIN4 BNIPL TFAP2A CARD14 PKP3 TP63 GPR87 CAPNS2 TMEM79 PERP EPHX3 GJB5 GJB3 ZNF750 RAPGEFL1 PKP1 TFAP2C SACK1C IL20RB PGLYRP3 BICD2
CERS3 GRHL1 PLEKHN1 SERPINB5 EVPL LYPD3 CLTB RDH13 GRHL2 SDC1 MIR205HG LAD1 ALDH3B2 RHOV ADGRF4 RARG DSC3 SACK1B KLK11 KLC3 GLTP TMEM134 CWH43 IRX3 TINCR
CCDC120 SLC39A2 NECTIN1 PARD6G SULT2B1 CTNNBIP1 LINC00640 TUFT1 REEP4 EFNA3 SBSN DSP COL7A1 SACK1G RAB38 PGLYRP4 SPPL3 IPPK TLCD3A DAPL1 SDR42E1 IGSF3 FOXN1 NIPAL4 HES2
KRT80 COL17A1 RDH12 TP53AIP1 HS3ST6 KLF5 PROM2 LGALS7 PHLDB3 KRT5 NCCRP1 KLK7 TACSTD2 RNF39 EDDM13 KLK8 EFNA4 RAB25 TGM5 SDR9C7 EPHB3 TMPRSS13 TNS4 LINC02560 ANKRD35
SOX15 IL20RA C6orf132 ARHGEF5 KCNK7 DLK2 IL36R HR RASSF10 LY6D ARHGEF19 ADGRF2P C19orf33 SACK1H DMKN HNRNPA1P33 ESRP1 KRTDAP IQANK1 VANGL2 PLA2G4F SFN CYP4F22 NIPAL1 VAV3
GSDMC TMEM254 CASZ1 POU2F3 ATP6V1C2 DEGS2 PTK6 IL18 ETV3 CBLC CAMSAP3 NKPD1 RPS6KB2 GPR157 WNT7B ABCA12 CENPP SEMA3F CDC42BPG PLA2G3 SCEL STK24 EXPH5 IRX5 PGAP2
ACER1 GRHL3 LY6G6C FAM110A CELSR1 KRT14 HOPX RNF225 GAN DUSP7 KRT1 LTB4R2 SLURP1 IFFO2 GJB4 CPA4 WFDC5 SLC10A6 PPP1R14C TMEM45A BAIAP2 LTB4R SH3GL1 POF1B TOP6BL
SPINT1 CRYBG2 GATA3 ALOX12B SACK1F STAP2 SLC61A1 SH2D3A TPRG1 DEGS1 ACAD9 PLA2G4E AQP3 AHNAK2 IVL KLK5 TET3 TNFRSF19 BPIFC KLF4 SDR16C5 NTF4 CASP14 CDCP1 RCC2
LIPM EPS8L1 IL36RN SYT8 CLDN1 KRT10 THEM5 TMEM40 LGALSL GRB7 MLIP-IT1 SP6 CLCA2 LYPD5 MARK2 INKA1 MYCL ALS2CL SPTSSB ALOXE3 KRT15 LIPK DLX5 ADAM15 CD164L2
KDF1 DLX3 OVOL1-AS1 ZNF385A CXADR ZDHHC5 UNC93A ZBTB7B CDHR1 INAVA RNF227 CHMP4C DSG1 GGT6 TMEM154 WNT4 LAMB4 SLC35F2 AADACL2 EPHA1 EIF6 WFDC21P NMU RHBDL2 ZBTB7C
CCDC137 GTF3C1 SCRIB MPZL3 ACVR2A SERPINA12 LINC02247 KRT77 EFNA5 XKRX RAB11A TMEM184A LYPD6B KLF3 SERPINB7 LINC00885 SRD5A1 ZNF440 PSAPL1 CLEC2A ACBD3-AS1 OVOL1 HOXC13-AS DSC1 SGPL1
DGKA FZD10 CARD18 KLF8 ELOVL4 IGFL3 IGFL2 PLD2 ZNF57 CALML5 GID8 SPTLC3 CYP27C1 DENND2C SYTL1 LINC01805 CALML3 CD1A CD207 LINC02570 ZNF273 PLA2G4E-AS1 GM2A BLMH TENT5B

Transcription factor: IRX4 (iroquois homeobox 4)
